# neurodevelopmental disorder with parkinsonism or other movement abnormalities

Organism: Rattus norvegicus
Source: Rat Genome Database disease ontology annotations
Evidence codes: ISO sequence orthology

An autosomal recessive intellectual developmental disorder that is characterized by mild to severe developmental delay or intellectual disability and movement abnormalities including spasticity, early onset-parkinsonism with dystonia, myoclonus, or a combination of these and that has material basis in homozygous or compound heterozygous mutation in the EPG5 gene on chromosome 18q12-q21.

Genes annotated directly (1):
- Epg5 (ectopic P-granules 5 autophagy tethering factor): ISO from OMIM; ISO from ClinVar PMID:28492532

Identifier: DOID:0051076
Synonyms: NEDPAM
Parent terms: is a autosomal recessive intellectual developmental disorder
